# asphyxiating thoracic dystrophy 3

Organism: Homo sapiens
Source: Rat Genome Database disease ontology annotations
Evidence codes: EXP inferred from experiment; IAGP association of genotype and phenotype; ISS sequence or structural similarity

An asphyxiating thoracic dystrophy that has material basis in homozygous or compound heterozygous mutation in the DYNC2H1 gene on chromosome 11q22.

Genes annotated directly (9):
- IFT80 (intraflagellar transport 80): ISS from MouseDO
- DYNC2I2 (dynein 2 intermediate chain 2): IAGP from ClinVar
- SCN1B (sodium voltage-gated channel beta subunit 1): IAGP from ClinVar PMID:19442771
- BAG3 (BAG cochaperone 3): IAGP from ClinVar PMID:21361913
- DYNC2I1 (dynein 2 intermediate chain 1): IAGP from ClinVar; IAGP from ClinVar PMID:23910462
- KIF24 (kinesin family member 24): IAGP from ClinVar
- DYNC1H1 (dynein cytoplasmic 1 heavy chain 1): IAGP from ClinVar PMID:25741868
- NEK1 (NIMA related kinase 1): IAGP from ClinVar; IAGP from ClinVar PMID:25741868
- DYNC2H1 (dynein cytoplasmic 2 heavy chain 1): EXP from CTD; IAGP from ClinVar; IAGP from OMIM; 20 more

Identifier: DOID:0110087
Synonyms: ATD3; polydactyly with neonatal chondrodystrophy, type 1; polydactyly with neonatal chondrodystrophy, type 3; polydactyly with neonatal chondrodystrophy, type I; polydactyly with neonatal chondrodystrophy, type III; Saldino-Noonan syndrome
Parent terms: is a asphyxiating thoracic dystrophy; is a autosomal recessive disease
